platelet alpha granule lumen
Homo sapiens, Harmonizome dataset GO Cellular Component Annotations 2023

The volume enclosed by the membrane of the platelet alpha granule. (Gene Ontology, GO_0031093)

Link: http://amigo.geneontology.org/amigo/term/GO:0031093
Set type: cellular component
Association: gene-cellular component associations from curated gene annotations
Measurement: association by literature curation

Genes (67):
ALDOA, SERPINE1, TGFB1, SERPINA3, VWF, SERPING1, ORM1, SERPINA1, PDGFB, TEX264, FERMT3, ALB, PLG, MMRN1, FGG, APP, ISLR, TGFB3, PROS1, ORM2, F8, VEGFB, VTI1B, THBS1, CYRIB,
FGB, IGF2, SRGN, ACTN2, A1BG, PCYOX1L, NHLRC2, VEGFA, PPBP, FGA, OLA1, SCCPDH, KNG1, AHSG, A2M, PDGFA, FN1, TMSB4X, EGF, NRG1, ACTN4, APOOL, VEGFC, CFD, F5,
TIMP1, GAS6, MAGED2, VEGFD, SERPINF2, TOR4A, HGF, SPARC, PF4, IGF1, TGFB2, F13A1, LEFTY2, QSOX1, ACTN1, CLU, GTPBP2
